Signaling By NTRKs R-HSA-166520
Homo sapiens, Enrichr library Reactome 2022

Set type: genes taking part in a curated pathway
Resource: https://reactome.org/download-data

Genes (132):
- ADCYAP1 (adenylate cyclase activating polypeptide 1)
- ADCYAP1R1 (ADCYAP receptor type I)
- ADORA2A (adenosine A2a receptor)
- AP2A1 (adaptor related protein complex 2 subunit alpha 1)
- AP2A2 (adaptor related protein complex 2 subunit alpha 2)
- AP2B1 (adaptor related protein complex 2 subunit beta 1)
- AP2M1 (adaptor related protein complex 2 subunit mu 1)
- AP2S1 (adaptor related protein complex 2 subunit sigma 1)
- ARC (activity regulated cytoskeleton associated protein)
- ASCL1 (achaete-scute family bHLH transcription factor 1)
- BAX (BCL2 associated X, apoptosis regulator)
- BCL11B (BCL11 transcription factor B)
- BRAF (B-Raf proto-oncogene, serine/threonine kinase)
- CDK5 (cyclin dependent kinase 5)
- CDK5R1 (cyclin dependent kinase 5 regulatory subunit 1)
- CDK5R2 (cyclin dependent kinase 5 regulatory subunit 2)
- CHD4 (chromodomain helicase DNA binding protein 4)
- CLTA (clathrin light chain A)
- CLTC (clathrin heavy chain)
- CREB1 (cAMP responsive element binding protein 1)
- CRK (CRK proto-oncogene, adaptor protein)
- CRKL (CRK like proto-oncogene, adaptor protein)
- DNAL4 (dynein axonemal light chain 4)
- DNM1 (dynamin 1)
- DNM2 (dynamin 2)
- DNM3 (dynamin 3)
- DOCK3 (dedicator of cytokinesis 3)
- DUSP3 (dual specificity phosphatase 3)
- DUSP4 (dual specificity phosphatase 4)
- DUSP6 (dual specificity phosphatase 6)
- DUSP7 (dual specificity phosphatase 7)
- EGR1 (early growth response 1)
- EGR2 (early growth response 2)
- EGR3 (early growth response 3)
- EGR4 (early growth response 4)
- EP300 (EP300 lysine acetyltransferase)
- F3 (coagulation factor III, tissue factor)
- FOS (Fos proto-oncogene, AP-1 transcription factor subunit)
- FOSB (FosB proto-oncogene, AP-1 transcription factor subunit)
- FOSL1 (FOS like 1, AP-1 transcription factor subunit)
- FRS2 (fibroblast growth factor receptor substrate 2)
- FRS3 (fibroblast growth factor receptor substrate 3)
- FURIN (furin, paired basic amino acid cleaving enzyme)
- FYN (FYN proto-oncogene, Src family tyrosine kinase)
- GDNF (glial cell derived neurotrophic factor)
- GRB2 (growth factor receptor bound protein 2)
- GRIN2B (glutamate ionotropic receptor NMDA type subunit 2B)
- HRAS (HRas proto-oncogene, GTPase)
- ID1 (inhibitor of DNA binding 1)
- ID2 (inhibitor of DNA binding 2)
- ID3 (inhibitor of DNA binding 3)
- ID4 (inhibitor of DNA binding 4)
- IRS1 (insulin receptor substrate 1)
- IRS2 (insulin receptor substrate 2)
- JUND (JunD proto-oncogene, AP-1 transcription factor subunit)
- KCNH8 (potassium voltage-gated channel subfamily H member 8)
- KIDINS220 (kinase D interacting substrate 220)
- LYL1 (LYL1 basic helix-loop-helix family member)
- MAP2K1 (mitogen-activated protein kinase kinase 1)
- MAP2K2 (mitogen-activated protein kinase kinase 2)
- MAP2K5 (mitogen-activated protein kinase kinase 5)
- MAPK1 (mitogen-activated protein kinase 1)
- MAPK11 (mitogen-activated protein kinase 11)
- MAPK12 (mitogen-activated protein kinase 12)
- MAPK13 (mitogen-activated protein kinase 13)
- MAPK14 (mitogen-activated protein kinase 14)
- MAPK3 (mitogen-activated protein kinase 3)
- MAPK7 (mitogen-activated protein kinase 7)
- MAPKAPK2 (MAPK activated protein kinase 2)
- MAPKAPK3 (MAPK activated protein kinase 3)
- MEF2A (myocyte enhancer factor 2A)
- MEF2C (myocyte enhancer factor 2C)
- MEF2D (myocyte enhancer factor 2D)
- NAB1 (NGFI-A binding protein 1)
- NAB2 (NGFI-A binding protein 2)
- NELFB (negative elongation factor complex member B)
- NGF (nerve growth factor)
- NRAS (NRAS proto-oncogene, GTPase)
- NTF3 (neurotrophin 3)
- NTF4 (neurotrophin 4)
- NTRK1 (neurotrophic receptor tyrosine kinase 1)
- NTRK2 (neurotrophic receptor tyrosine kinase 2)
- NTRK3 (neurotrophic receptor tyrosine kinase 3)
- PCSK5 (proprotein convertase subtilisin/kexin type 5)
- PCSK6 (proprotein convertase subtilisin/kexin type 6)
- PIGU (phosphatidylinositol glycan anchor biosynthesis class U)
- PIK3CA (phosphatidylinositol-4,5-bisphosphate 3-kinase catalytic subunit alpha)
- PIK3CB (phosphatidylinositol-4,5-bisphosphate 3-kinase catalytic subunit beta)
- PIK3R1 (phosphoinositide-3-kinase regulatory subunit 1)
- PIK3R2 (phosphoinositide-3-kinase regulatory subunit 2)
- PLCG1 (phospholipase C gamma 1)
- PPP2CA (protein phosphatase 2 catalytic subunit alpha)
- PPP2CB (protein phosphatase 2 catalytic subunit beta)
- PPP2R1A (protein phosphatase 2 scaffold subunit Aalpha)
- PPP2R1B (protein phosphatase 2 scaffold subunit Abeta)
- PPP2R5D (protein phosphatase 2 regulatory subunit B'delta)
- PTPN11 (protein tyrosine phosphatase non-receptor type 11)
- PTPRS (protein tyrosine phosphatase receptor type S)
- PTPRU (protein tyrosine phosphatase receptor type U)
- RALA (RAS like proto-oncogene A)
- RALB (RAS like proto-oncogene B)
- RALGDS (ral guanine nucleotide dissociation stimulator)
- RAP1A (RAP1A, member of RAS oncogene family)
- RAPGEF1 (Rap guanine nucleotide exchange factor 1)
- REST (RE1 silencing transcription factor)
- RHOA (ras homolog family member A)
- RIT2 (Ras like without CAAX 2)
- RNASE1 (ribonuclease A family member 1, pancreatic)
- RNASEH2A (ribonuclease H2 subunit A)
- RPS6KA1 (ribosomal protein S6 kinase A1)
- RPS6KA2 (ribosomal protein S6 kinase A2)
- RPS6KA3 (ribosomal protein S6 kinase A3)
- RPS6KA5 (ribosomal protein S6 kinase A5)
- RRAD (RRAD, Ras related glycolysis inhibitor and calcium channel regulator)
- SGK1 (serum/glucocorticoid regulated kinase 1)
- SH3GL2 (SH3 domain containing GRB2 like 2, endophilin A1)
- SH3GL3 (SH3 domain containing GRB2 like 3, endophilin A3)
- SHC1 (SHC adaptor protein 1)
- SHC2 (SHC adaptor protein 2)
- SHC3 (SHC adaptor protein 3)
- SOS1 (SOS Ras/Rac guanine nucleotide exchange factor 1)
- SRC (SRC proto-oncogene, non-receptor tyrosine kinase)
- SRF (serum response factor)
- STAT3 (signal transducer and activator of transcription 3)
- TCF12 (transcription factor 12)
- TF (transferrin)
- TIAM1 (TIAM Rac1 associated GEF 1)
- TPH1 (tryptophan hydroxylase 1)
- TRIB1 (tribbles pseudokinase 1)
- VGF (VGF nerve growth factor inducible)
- VRK3 (VRK serine/threonine kinase 3)
- YWHAB (tyrosine 3-monooxygenase/tryptophan 5-monooxygenase activation protein beta)
